Organism: Rattus norvegicus
Source: Rat Genome Database disease ontology annotations
Evidence codes: ISO sequence orthology

Genes annotated directly (10):
- Aicda (activation-induced cytidine deaminase): ISO PMID:21697063; ISO PMID:25099163
- Cd8a (CD8 subunit alpha): ISO PMID:29155997
- Itgb2 (integrin subunit beta 2): ISO PMID:25041527
- Foxp3 (forkhead box P3): susceptibility, ISO PMID:18246047
- Tp73 (tumor protein p73): ISO PMID:23829175
- RT1-Hb-ps1 (RT1 class II, locus Hb, pseudogene 1): susceptibility, ISO PMID:11401923
- Cd163 (CD163 molecule): ISO PMID:21602260
- Cd68 (Cd68 molecule): ISO PMID:21602260 | severity, ISO PMID:21071500
- Pten (phosphatase and tensin homolog): ISO PMID:19339266
- Mir146a (microRNA 146a): exacerbates, ISO PMID:31322518

Shown not to apply (1):
- Fgfr2 (fibroblast growth factor receptor 2): no association, ISO PMID:29446487

Further genes annotated to more specific terms (32):
- A4galt (alpha 1,4-galactosyltransferase)
- Arid1a (AT-rich interaction domain 1A)
- Bbc3 (Bcl-2 binding component 3)
- Bcl2l2 (Bcl2-like 2)
- Btk (Bruton tyrosine kinase)
- Calr (calreticulin)
- Cct6b (chaperonin containing TCP1 subunit 6B)
- Cd40 (CD40 molecule)
- Cd79b (CD79b molecule)
- Fas (Fas cell surface death receptor)
- Faslg (Fas ligand)
- Ftcd (formimidoyltransferase cyclodeaminase)
- Gna13 (G protein subunit alpha 13)
- Gstm1 (glutathione S-transferase mu 1)
- Gstt1 (glutathione S-transferase theta 1)
- Id3 (inhibitor of DNA binding 3)
- Il27 (interleukin 27)
- Magt1 (magnesium transporter 1)
- Mir21 (microRNA 21)
- Mir23b (microRNA 23b)
- Mllt11 (MLLT11, transcription factor 7 cofactor)
- Myc (MYC proto-oncogene, bHLH transcription factor)
- Pbx1 (PBX homeobox 1)
- Pc (pyruvate carboxylase)
- Pik3r1 (phosphoinositide-3-kinase regulatory subunit 1)
- Ret (ret proto-oncogene)
- RT1-Db1 (RT1 class II, locus Db1)
- Sall3 (spalt-like transcription factor 3)
- Sh2d1a (SH2 domain containing 1A)
- Smarca4 (SWI/SNF related BAF chromatin remodeling complex subunit ATPase 4)
- Sod2 (superoxide dismutase 2)
- Tcf3 (transcription factor 3)

Disease: Epstein-Barr virus infectious disease
A viral infectious disease that has material basis in Human gammaherpesvirus 4 (Lymphocryptovirus humangamma4).
Identifier: DOID:2938
Synonyms: EBV Infection; EBV Infections; Epstein-Barr virus infection; Epstein-Barr Virus Infections; Human Herpes Virus 4 Infections; Human Herpesvirus 4 Infections
Parent terms: is a Herpesviridae Infections; is a Tumor Virus Infections
Child terms with annotated genes: X-linked immunodeficiency with magnesium defect, Epstein-Barr virus infection, and neoplasia (1); infectious mononucleosis (8); Burkitt lymphoma (24)
